adenosine deaminase deficiency
Mus musculus, Rat Genome Database disease ontology annotations

A severe combined immunodeficiency that is caused by a defective enzyme, adenosine deaminase (ADA), necessary for the breakdown of purines. Lack of ADA causes accumulation of dATP.

Identifier: DOID:5810
Synonyms: ADA; ADA deficiency; ADA-SCID; adenosine deaminase deficient severe combined immunodeficiency; adenosine deaminase-deficient severe combined immunodeficiency disease; agammaglobulinemia, Swiss type
Parent terms: is a agammaglobulinemia; is a severe combined immunodeficiency; is a purine-pyrimidine metabolic disorder
Evidence codes: IAGP association of genotype and phenotype; ISO sequence orthology

Genes annotated directly (5):
- Jak3 (Janus kinase 3): ISO from ClinVar PMID:10900158; ISO from ClinVar PMID:11668621
- Rag1 (recombination activating 1): ISO from ClinVar PMID:10635319; ISO from ClinVar PMID:10891452
- Nbn (nibrin): ISO from ClinVar PMID:25326637
- Ada (adenosine deaminase): IAGP from MouseDO; ISO from CTD; ISO from OMIM; 1 more
- Acvrl1 (activin A receptor, type II-like 1): ISO from ClinVar PMID:10187774
